Organism: Homo sapiens
Source: Probes & Drugs

Targets (18):
- GABRA1 (gamma-aminobutyric acid type A receptor subunit alpha1): biochemical pActivity 6.02
- GABRA2 (gamma-aminobutyric acid type A receptor subunit alpha2): positive allosteric modulator
- GABRA3 (gamma-aminobutyric acid type A receptor subunit alpha3): positive allosteric modulator
- GABRA4 (gamma-aminobutyric acid type A receptor subunit alpha4): positive allosteric modulator
- GABRA5 (gamma-aminobutyric acid type A receptor subunit alpha5): positive allosteric modulator
- GABRA6 (gamma-aminobutyric acid type A receptor subunit alpha6): positive allosteric modulator
- GABRB1 (gamma-aminobutyric acid type A receptor subunit beta1): positive allosteric modulator
- GABRB2 (gamma-aminobutyric acid type A receptor subunit beta2): positive allosteric modulator
- GABRB3 (gamma-aminobutyric acid type A receptor subunit beta3): positive allosteric modulator
- GABRD (gamma-aminobutyric acid type A receptor subunit delta): positive allosteric modulator
- GABRE (gamma-aminobutyric acid type A receptor subunit epsilon): positive allosteric modulator
- GABRG1 (gamma-aminobutyric acid type A receptor subunit gamma1): positive allosteric modulator
- GABRG2 (gamma-aminobutyric acid type A receptor subunit gamma2): positive allosteric modulator
- GABRG3 (gamma-aminobutyric acid type A receptor subunit gamma3): positive allosteric modulator
- GABRP (gamma-aminobutyric acid type A receptor subunit pi): positive allosteric modulator
- GABRQ (gamma-aminobutyric acid type A receptor subunit theta): positive allosteric modulator
- HTR2B (5-hydroxytryptamine receptor 2B): cellular pActivity 4.75
- PDE4D (phosphodiesterase 4D): biochemical pActivity 5.37

Compound: CAMAZEPAM
